Organism: Homo sapiens
Source: ChEA3 tissue library, heart
Content: genes co-expressed with the factor in samples of this tissue

Co-expressed genes (300):
KCNA5, NFYC, ARHGEF9, ITGB1BP2, GATA6, RPRD1B, GALT, TSPAN18, SEC61A2, ARHGAP44, PPP1R14C, MYL4, GATA4, CRLS1, HEY1, MYOCD, FHIT, UBXN10, PPIF, ZNF362, TSPOAP1, CADPS, BAG1, KLHDC2, GBA2,
YY1AP1, GNAS, CABLES2, DPF3, PANK4, SCMH1, HTR4, RNF207, MRPL27, NTN1, BCL7A, SMARCD3, ATP5F1B, TPM1, REPIN1, CASZ1, PPP5C, ENOSF1, SBK2, MTARC2, CHKB, UNK, DCAKD, SLC20A2, HAND2,
CCDC8, DKK3, RILPL1, PRKAG2, ABTB2, PGM5, TRMU, ZNF784, KCNMB2, PPP1R3E, FOXJ2, POLR3GL, NAA40, TLE2, RBM24, IKZF4, MLPH, PPP1R1A, RUNX1T1, COLGALT2, ZNF853, MOAP1, PLAAT1, ZSCAN18, CRIP2,
FNTB, POPDC2, PBX3, TMEM14B, PRDX2, LCN12, DUSP22, SFRP1, DELE1, NDUFA10, VSNL1, PARM1, F10, FAXDC2, UNC45B, CDKN1B, NDUFAF5, ADAMTS8, TTYH2, FHIP1B, ARHGAP1, NTRK1, COQ4, ASB2, TRIM45,
SELENOW, CHRM2, THRA, INPP5J, MATCAP1, AAAS, EIF2B5, KCNH2, CRY2, SDR39U1, SLC7A6OS, TRAPPC9, TSPYL4, MYBPHL, HSPB3, ELP5, APOO, HDHD2, MTSS1, FITM1, PRPF40B, ADAM11, KCNK3, FAM216B, PEX19,
HMGN3, UCKL1, EIF3K, TSPAN9, CAMK2A, NPPA, TMEM69, IQSEC1, CYP2T1P, FN3K, SGSM1, MRPL2, DAB2IP, MYO18A, RASL12, TNK2, ADCY5, E2F8, CREM, NDUFB9, IL11RA, CHRNE, AJM1, JPH2, SRSF5,
PIK3C2B, ASPG, ACTC1, CS, DIDO1, USP2, SPG7, MVB12B, FH, TMOD1, CAND2, SLC5A7, SFXN4, VEGFB, ADORA1, PKP2, OSGEP, NES, MTUS2, MDH2, COQ6, PRDM11, QRICH1, ACAD8, MTERF2,
LDHB, DTX3, NDUFS2, CIAO2A, FSD2, ZNF385B, HIGD2A, PPP1R13B, MGST3, JUP, JMJD7, ATP5PO, EXOC3, SRF, ARF1, NECAB3, MLF1, ATPAF1, IDH3G, URGCP, SRRM2, TMEM201, SLC2A11, MMAB, ARV1,
TARS2, DNAJC30, PDHB, TIMM21, VDAC2, PCBD1, BZW2, COPS5, PPP1R3G, ACOT2, MRPL58, STAT4, CCDC3, TMEM71, ACTR1B, ESRRB, PGAP3, ATP5F1A, B4GAT1, CORIN, RAI1, SYNDIG1, NDUFC1, SMYD1, CORO6,
NDUFB8, C3orf18, ENDOG, RCSD1, MTHFR, PCIF1, NAPSB, ANGEL1, FIZ1, SUGP2, ROGDI, WI2-1896O14.1, HACD1, AIMP2, UQCRC2, CARS2, SNAPIN, FAM120AOS, RPRD2, ATP5MC2, H2BC21, MAT2A, ALDH4A1, TUBG2, SLC29A2,
RGN, NDUFAF3, AL365181.1, SIAH3, LRRC20, NDUFA9, POLD2, PI4KA, SNRNP25, PRDX3, PRICKLE1, COX8A, RASSF4, DNAJC11, MUS81, FXYD6, MYLK3, FBH1, NUBP1, RP11-153M3.1, P4HTM, DNAJC19P8, MGAT5, ZNF385A, MCRS1,
PTN, VSTM2L, NUDT16L1, EDA, ALDOC, DAZAP2, IVD, TANC2, NDUFA11, GOT1, SAMM50, WNT1, SNAP47, RDH14, ESD, ALPK3, SYNGR1, AMY2B, ACAP3, ADCK1, CITED4, ALDH3A2, MYL7, LRIG1, SNTA1

Transcription factor: TBX5 (T-box transcription factor 5)
